# carbohydrate storage (GO:0052576)

Organism: Drosophila melanogaster
Source: FlyEnrichr library GO Biological Process GeneRIF Predicted zscore
Set type: genes predicted for the term from their co-expression with genes already linked to it

Genes (53):
Stat92E, shn, hyd, Lectin-galC1, sktl, Rme-8, Sec16, ouib, dl, enok, aux, hop, fwd, scny, clu, Dp1, RtGEF, jhamt, heix, MTF-1, RhoGEF2, bsf, mTor, mio, GM130,
Pld, subdued, ens, Sam-S, fon, Su(dx), Nup153, Cyp6g2, Tudor-SN, CG42637, PAPLA1, mop, for, drosha, Slik, cnk, Gyc76C, Tango1, Polr2A, Tak1, Atg2, chico, Itpr, Pi3K92E, Tsc1,
Taf1, Tig, gig
